# ZFPM2 (zinc finger protein, FOG family member 2)

Organism: Homo sapiens
Source: ChEA3, ARCHS4 co-expression library
Content: the 300 genes whose expression follows the factor's most closely across public RNA-seq samples

Co-expressed genes (300):
NFIA, NFIB, UNC13C, DPY19L2P2, EBLN1, GADL1, TPRXL, OOSP2, OR8G5, BCL11A, TUBB7P, INTU, SPHKAP, TTC7B, MYLK3, PDE4DIP, OOEP, DPPA3, CAPS2, CCDC122, KPNA7, CCDC125, ZNF471, FAM228B, CFAP58,
FBXO15, ACCSL, NLRP13, TMEM182, FRK, DPPA3P2, TRIM77, CFAP69, GDF9, ACTL8, ADAM32, WTIP, DMD, KCNV1, PEAK1, TUBB8P7, KCNB1, FGF13, SHISA9, BCL2L10, ABCA9, OOSP1, UNC80, TIGD1, CES3,
WEE2, MYORG, BMPR2, KIAA1328, NLRP4, ZBTB18, GPR137C, NTRK3, ASB3, RPAP2, ZNF670-ZNF695, REXO1L1P, RASEF, NLRP9, FIGLA, ZP4, TUBB8P4, DPPA5, FAM220A, ACOT11, TPH2, ASTN2, FSIP2, AKT3, KALRN,
CNTNAP2, TUBBP5, BTG4, MCF2L2, LRRTM4, WDPCP, RBFOX1, GABRA6, TEX9, HTN1, AKR1B15, B4GALNT2, NOS1, EIF4A3P1, NXNL2, CLN5, MED9, MSRA, PSD3, ADAMTSL3, TMEM212, TRIM77BP, TRMT9B, ZNF519, FAM47E,
KIF1B, CYP46A1, MIPOL1, SCN2A, PPFIA4, ROCK1P1, MYT1L, TUBB8P10, ADCY2, CCDC169, CDH7, NUDT3, NCAPD2P1, CCDC144A, ZSCAN30, SPTLC3, EMX1, ZAR1, SLC22A25, NEGR1, BOD1, ZNF840P, TUBB8P9, ZCCHC24, DNM1P51,
FOXG1, SPATA6L, ITIH6, EPPIN, TIAM1, ATP9B, MYOM3, EFCAB6, HECW1, KCNK9, ZP2, GLCE, TUBB8B, IGFL4, ANK2, GAB1, PCP4L1, PABPN1L, HTRA4, SNAP91, LRRC2, RPH3A, ARHGEF9, TRAPPC3L, RPL12,
IGHEP1, STK33, PDE8B, TCF4, MAGI2, ODF2L, GPR158, PCDHA4, GRIA1, POTEC, CACNA2D1, GALR1, PTPRD, SRD5A1, SCD5, OLA1P3, FHOD3, CTNNA3, ZAR1L, LDB3, SZT2, SPEG, HSF2BP, INO80C, LARGE1,
ASPA, KCNJ12, NEDD4, NLRP11, SULT1B1, ADD2, RUNX1T1, ZNF37A, ABCC9, KIAA2012, CADM2, B3GAT1, ALPK1, SLC22A17, CECR7, TUBB8P6, PKD1L3, APOL4, CLCN4, DYNAP, SHC4, SLC12A5, SCN1B, HNRNPA1P8, MAP1B,
DNM3, KCNT1, TOGARAM2, SSU72L3, REC114, AKAP6, RPL10A, DUX4L19, ZNF280D, NAV3, MYOM1, PREPL, MAPT, RPL29, PHACTR3, NCAM1, FILIP1, RIMS1, TECTA, KCNA2, EFR3B, HCN1, USP2, RBFOX3, NDRG4,
CCDC30, ATP10B, NUAK1, KAZN, SULT1C5P, SYNPO2L, SAMD4A, CYSLTR1, STXBP1, MLIP, FER, ERVW-1, DAB1, CYB5R5, TKT, SCN2B, RILPL1, DISP2, KHDC3L, DLGAP1, NEUROD6, RPL3L, UTS2B, ACTN2, SLC14A2,
SMYD1, CDKL5, RPS10, WNK3, SRCIN1, CAP2, RPL18, FAM13A, RPL8, RBM24, RPL23AP68, DIRAS2, PPFIA2, DGKG, SV2B, PKD1L2, TTC34, KCNQ3, BLOC1S6, HNRNPA1P54, XPR1, OR4F2P, UNC45B, CLASP2, FBXO40,
GRM4, SOX5, ARHGAP21, APH1A, ZNF445, RNF112, EFCAB3, SUPT20HL2, RPS17, MPPED2, TUBB8, CALN1, ORC4, SORBS1, CBLN3, AMER2, CDR1, SEC14L5, CMYA5, PRR35, FAM221A, ZNF37BP, CEP170, HDAC1, ADAD1
